methemoglobinemia
Saccharomyces cerevisiae S288C, Alliance of Genome Resources disease annotations

The presence of methemoglobin in the blood, resulting in cyanosis. A small amount of methemoglobin is present in the blood normally, but injury or toxic agents convert a larger proportion of hemoglobin into methemoglobin, which does not function reversibly as an oxygen carrier. Methemoglobinemia may be due to a defect in the enzyme NADH methemoglobin reductase (an autosomal recessive trait) or to an abnormality in hemoglobin M (an autosomal dominant trait). (Dorland, 27th ed)

Identifier: DOID:10783
Synonyms: methemoglobinemias
Parent terms: is a hemoglobinopathy
Child terms with annotated genes: methemoglobinemia and ambiguous genitalia (1)
Evidence codes: IEA electronic annotation

Associated genes (4):
- CBR1 (cytochrome-b5 reductase): implicated via orthology, IEA based on CYB5R3 (Hsa), T05H4.4 (Cel)
- CYB5 (Cyb5p): implicated via orthology, IEA based on CYB5A (Hsa)
- PGA3 (cytochrome-b5 reductase): implicated via orthology, IEA based on CYB5R3 (Hsa), T05H4.4 (Cel)
- AIM33 (cytochrome-b5 reductase): implicated via orthology, IEA based on CYB5R3 (Hsa)
